SLC26A4 (Homo sapiens): relations recorded in curated interaction databases

SLC26A4 interacts with ATP12A (BioGRID) [PMID 33961781]; ATP2A3 (BioGRID) [PMID 33961781]; ATP2B3 (BioGRID) [PMID 33961781]; ATP6V0A1 (BioGRID) [PMID 33961781]; FNDC3A (BioGRID) [PMID 33961781]; MAD2L1 (BioGRID) [PMID 33961781]; MAD2L1BP (BioGRID) [PMID 33961781]; MAX (BIND) [PMID 12808131]; MYC (BIND) [PMID 12808131]; OMA1 (BioGRID) [PMID 33961781]; OR11G2 (BioGRID) [PMID 33961781]; PIP4P2 (BioGRID) [PMID 33961781]; SCCPDH (BioGRID) [PMID 33961781]; TMEM164 (BioGRID) [PMID 33961781].